microRNA set: prostate gland epithelium morphogenesis (GO:0060740)
Species: Mus musculus
Database: miEAA, GO Annotations indirect mature

microRNAs (39):
- mmu-let-7b-5p
- mmu-miR-133a-3p
- mmu-miR-135a-2-3p
- mmu-miR-139-5p
- mmu-miR-146a-3p
- mmu-miR-146a-5p
- mmu-miR-146b-5p
- mmu-miR-15a-5p
- mmu-miR-186-5p
- mmu-miR-18a-5p
- mmu-miR-195a-5p
- mmu-miR-1a-3p
- mmu-miR-223-3p
- mmu-miR-296-3p
- mmu-miR-298-5p
- mmu-miR-29a-3p
- mmu-miR-29b-3p
- mmu-miR-3065-5p
- mmu-miR-3090-5p
- mmu-miR-30e-5p
- mmu-miR-324-3p
- mmu-miR-329-3p
- mmu-miR-346-3p
- mmu-miR-34a-3p
- mmu-miR-34a-5p
- mmu-miR-34c-5p
- mmu-miR-362-3p
- mmu-miR-362-5p
- mmu-miR-380-3p
- mmu-miR-425-5p
- mmu-miR-466d-5p
- mmu-miR-466i-3p
- mmu-miR-466i-5p
- mmu-miR-466k
- mmu-miR-466l-5p
- mmu-miR-494-3p
- mmu-miR-503-5p
- mmu-miR-758-3p
- mmu-miR-7b-5p
